Organism: Rattus norvegicus
Source: Rat Genome Database, Mammalian Phenotype annotations

Genes whose perturbation gives this phenotype (3):
- Cplx1 (complexin 1): PMID:31875236
- Mecp2 (methyl CpG binding protein 2): PMID:27329765
- Ngly1 (N-glycanase 1): PMID:32259258

Phenotype: short stride length
reduced average distance between steps
Identifier: MP:0001407
Parent terms: is a abnormal stride length
